Organism: Rattus norvegicus
Source: Rat Genome Database disease ontology annotations
Evidence codes: ISO sequence orthology

Genes annotated directly (1):
- Ar (androgen receptor): ISO from OMIM; ISO from ClinVar PMID:10221692

Disease: partial androgen insensitivity syndrome
An androgen insensitivity syndrome that is characterized by a 46,XY karyotype and testes that produce age-appropriate androgen levels but have undermasculinized external genitalia due to defects in androgen action.
Identifier: DOID:0080776
Synonyms: ANDROGEN INSENSITIVITY, PARTIAL, WITH OR WITHOUT BREAST CANCER; FAMILIAL INCOMPLETE MALE PSEUDOHERMAPHRODITISM, TYPE 1; PAIS; partial androgen insensitivities; Partial Androgen Insensitivity; Partial Androgen-Insensitivity Syndromes
Parent terms: is a X-linked recessive disease; is a androgen insensitivity syndrome
